Set: SPONDYLOSIS
Species: Homo sapiens
Database: Enrichr library GWAS Catalog 2025
Set type: genes mapped to variants associated with a trait
Resource: https://www.ebi.ac.uk/gwas

Genes (16):
- SUMF1 (sulfatase modifying factor 1)
- AP2S1 (adaptor related protein complex 2 subunit sigma 1)
- CNGA1 (cyclic nucleotide gated channel subunit alpha 1)
- XYLT1 (xylosyltransferase 1)
- DACH1 (dachshund family transcription factor 1)
- DYTN (dystrotelin)
- DOK7 (docking protein 7)
- BMP6 (bone morphogenetic protein 6)
- FAM43B (family with sequence similarity 43 member B)
- PHF21B (PHD finger protein 21B)
- SETMAR (SET and mariner transposase domain methyltransferase)
- NIPAL1 (NIPA like domain containing 1)
- IQSEC1 (IQ motif and Sec7 domain ArfGEF 1)
- IL1RN (interleukin 1 receptor antagonist)
- NALF1 (NALCN channel auxiliary factor 1)
- UNC13C (unc-13 homolog C)
